lipoprotein particle binding (GO:0071813)
Homo sapiens, miEAA, GO Annotations indirect mature

microRNAs (72):
hsa-miR-3677-5p hsa-miR-6503-5p hsa-miR-8080 hsa-miR-520h hsa-miR-4307 hsa-miR-4772-3p hsa-miR-3926 hsa-let-7b-5p hsa-miR-767-5p hsa-miR-6872-3p hsa-miR-552-3p hsa-miR-527 hsa-miR-4516 hsa-miR-4438 hsa-miR-6741-5p hsa-miR-335-5p hsa-miR-1197 hsa-miR-544a hsa-miR-3165 hsa-miR-29a-3p hsa-miR-8071 hsa-miR-148b-3p hsa-miR-7152-5p hsa-miR-938 hsa-miR-1178-3p
hsa-miR-518a-5p hsa-miR-3190-5p hsa-miR-548q hsa-miR-8485 hsa-miR-3187-3p hsa-miR-874-3p hsa-miR-3074-5p hsa-miR-26b-5p hsa-miR-34a-5p hsa-miR-2276-3p hsa-miR-6807-5p hsa-miR-4796-3p hsa-miR-4529-5p hsa-miR-4434 hsa-miR-4495 hsa-miR-367-5p hsa-miR-8063 hsa-miR-4527 hsa-miR-7151-3p hsa-miR-31-3p hsa-miR-4793-3p hsa-miR-6738-3p hsa-miR-520g-3p hsa-miR-155-5p hsa-miR-661
hsa-miR-1-3p hsa-miR-4531 hsa-miR-8064 hsa-miR-1266-3p hsa-miR-4793-5p hsa-miR-6886-3p hsa-miR-138-5p hsa-miR-548s hsa-miR-6880-5p hsa-miR-3116 hsa-miR-5703 hsa-miR-448 hsa-miR-34c-5p hsa-miR-513a-5p hsa-miR-1915-5p hsa-miR-4464 hsa-miR-4312 hsa-miR-455-5p hsa-miR-181a-5p hsa-miR-3130-3p hsa-miR-6516-3p hsa-miR-3157-3p
